Organism: Homo sapiens
Source: Human Phenotype Ontology gene annotations

Genes with this phenotype in their diseases (10):
- FOXC1 (forkhead box C1): Isolated aniridia (ORPHA:250923, frequent)
- GJB2 (gap junction protein beta 2): KID syndrome (ORPHA:477, frequent)
- DDR2 (discoidin domain receptor tyrosine kinase 2): warburg-cinotti syndrome (OMIM:618175)
- NLRP1 (NLR family pyrin domain containing 1): corneal intraepithelial dyskeratosis-palmoplantar hyperkeratosis-laryngeal dyskeratosis syndrome (OMIM:615225)
- PAX6 (paired box 6): Autosomal dominant keratitis (ORPHA:2334, frequent); Isolated aniridia (ORPHA:250923, frequent)
- FGF10 (fibroblast growth factor 10): Lacrimoauriculodentodigital syndrome (ORPHA:2363, occasional)
- TRIM44 (TRIM family member 44): Isolated aniridia (ORPHA:250923, frequent)
- FGFR3 (fibroblast growth factor receptor 3): Lacrimoauriculodentodigital syndrome (ORPHA:2363, occasional)
- GJB6 (gap junction protein beta 6): KID syndrome (ORPHA:477, frequent)
- FGFR2 (fibroblast growth factor receptor 2): LADD syndrome 1 (OMIM:149730); Lacrimoauriculodentodigital syndrome (ORPHA:2363, occasional)

Phenotype: Limbal stem cell deficiency
A condition characterized by a loss or deficiency of the stem cells in the limbus that are vital for re-population of the corneal epithelium and to the barrier function of the limbus.
Identifier: HP:0032107
Parent terms: is a Abnormal anterior eye segment morphology
